Transcription factor: Grin1 (glutamate receptor, ionotropic, NMDA1 (zeta 1))
Species: Mus musculus
Database: TFLink, small- and large-scale evidence

Targets (1):
- Cox4i1 (cytochrome c oxidase subunit 4I1)
